Organism: Homo sapiens
Source: Harmonizome dataset GO Cellular Component Annotations 2025
Set type: cellular component
Association: gene-cellular component associations from curated gene annotations
Measurement: association by literature curation

Genes (9):
CLSTN1, PIK3CA, PIK3CB, PIK3CG, PIK3R1, PIK3R2, PIK3R3, PIK3R5, PIK3R6

Gene set: phosphatidylinositol 3-kinase complex, class IA
A class I phosphatidylinositol 3-kinase complex that possesses 1-phosphatidylinositol-4-phosphate 3-kinase activity; comprises a catalytic class IA phosphoinositide 3-kinase (PI3K) subunit and an associated SH2 domain-containing regulatory subunit that is a member of a family of related proteins often called p85 proteins. Through the interaction with the SH2-containing adaptor subunits, Class IA PI3K catalytic subunits are linked to tyrosine kinase signaling pathways. (Gene Ontology, GO_0005943)
Link: http://amigo.geneontology.org/amigo/term/GO:0005943
